Signature: Bone_Monroe05_102genes
Species: Homo sapiens
Database: GeneSigDB
Description: Table 2. Genes Uniquely Regulated in the E2-Treated U2OS-ER?/? Cell Line The unique E2-regulated genes in the U2OS-ER?/? cell line are sorted by fold change (FC). The accession number  fold regulation  SD  and P value from the microarray analysis are given.
Tissue: Bone
Study organism: Human
Platform: affy_HG-Focus
Source paper: PMID 15802376, Table21

Genes (100):
SORD, ATP2B1, PIBF1, PTX3, CYP19A1, TP53I11, GJB3, HSD17B4, RAPGEF6, SLC10A3, FMR1, DNAJC1, USP8, IMPDH2, SYNPO, LAPTM5, SNN, TSPO, FHL1, TEAD4, RALA, SLC2A4RG, PLAUR, ZNF107, DMTN,
CPM, EHMT2, PLXDC1, CLEC2B, RHOQ, SPTAN1, BCAT1, CDC42BPA, CDKN1C, CRIM1, PCBD1, TRIM23, ATP6V0E2, CACNA1D, BIN1, FZD2, SEMA3F, DDB2, HSPA2, FOXO1, ANXA4, THBS4, TPM1, RP2, PLIN2,
SMC2, POLR1G, PPP1R12A, PYCR1, GALNT7, PCYOX1, F2RL1, TNS3, TESK1, SFXN3, PSAT1, APC, CDK5R1, SLC12A4, ANO2, DUSP10, ATF5, ATF3, ZBTB18, BAG1, LILRB5, TLE5, ULBP2, CEMIP2, SGK1,
CLDN1, NHERF1, TRIB1, TP53I3, MPC1, UCK2, FASN, RTN2, SOX4, CYP26B1, IVL, ABLIM1, HMGA2, GYG1, APEX1, PGRMC2, CNN1, NFE2L3, WRAP73, GPSM2, PYGL, ROCK1, SUCLA2, UBL3, NIPSNAP1
